# gut epithelium

Organism: Mus musculus
Source: Alliance of Genome Resources curated wild-type expression
Aspect: anatomical structure
Further genes annotated only to more specific terms: 1201

Genes expressed here (145):
- Fjx1 (four jointed box 1): (TS22, RNA in situ) PMID:16145673
- Zeb1 (zinc finger E-box binding homeobox 1): (TS17, knock-in reporter) PMID:16598713
- Mycn (Mycn proto-oncogene, bHLH transcription factor): (TS21, knock-in reporter) PMID:24397388; (TS22, RNA in situ) PMID:2031852; 1 more
- Tfdp1 (transcription factor Dp 1): (TS20, RNA in situ) PMID:9000141
- Gfi1 (growth factor independent 1 transcription repressor): (TS20, RNA in situ) PMID:12441305
- Ephb4 (Eph receptor B4): (TS24, RNA in situ) PMID:7478528
- Yap1 (yes-associated protein 1): (TS14, immunohistochemistry) PMID:40081783
- Sparcl1 (SPARC-like 1): (TS24, RNA in situ) PMID:9199668
- Hmga2 (high mobility group AT-hook 2): (TS22, RNA in situ) PMID:9824208
- Nbn (nibrin): (TS22, RNA in situ) PMID:10915761
- Cyp26b1 (cytochrome P450, family 26, subfamily b, polypeptide 1): (TS22, RNA in situ) PMID:18561907; (TS20, RNA in situ) PMID:18561907
- Adam11 (a disintegrin and metallopeptidase domain 11): (TS22, RNA in situ) PMID:21068328
- Nkx2-2 (NK2 homeobox 2): (TS15, RNA in situ) PMID:12595239
- Cdkn1c (cyclin dependent kinase inhibitor 1C): (TS21, immunohistochemistry) PMID:11677056
- Vangl2 (VANGL planar cell polarity 2): (TS24, immunohistochemistry) PMID:16962386
- Ceacam1 (CEA cell adhesion molecule 1): (TS17, immunohistochemistry) PMID:8896983; (TS23, immunohistochemistry) PMID:8896983
- Cdh1 (cadherin 1): (TS17, knock-in reporter) PMID:15673570; (TS15, immunohistochemistry) PMID:23142317; 5 more
- Ikzf2 (IKAROS family zinc finger 2): (TS18, RNA in situ) PMID:9560339
- Rara (retinoic acid receptor, alpha): (TS21, RNA in situ) PMID:10842077; (TS20, RNA in situ) PMID:18561907; 1 more
- Nrp2 (neuropilin 2): (TS23, RNA in situ) PMID:9331348
- Gata6 (GATA binding protein 6): (TS26, RNA in situ) PMID:9119112
- Mki67 (antigen identified by monoclonal antibody Ki 67): (TS23, immunohistochemistry) PMID:28766996
- Mir214 (microRNA 214): (TS22, RNA in situ) PMID:17804764
- Pls3 (plastin 3 (T-isoform)): (TS17, immunohistochemistry) PMID:7655078
- Oprk1 (opioid receptor, kappa 1): (TS15, RNA in situ) PMID:9502813; (TS25, RNA in situ) PMID:9502813
- Spred2 (sprouty-related EVH1 domain containing 2): (TS15, knock-in reporter) PMID:20882678
- Rxra (retinoid X receptor alpha): (TS20, immunohistochemistry) PMID:18282814; (TS22, RNA in situ) PMID:18561907
- Cyp26a1 (cytochrome P450, family 26, subfamily a, polypeptide 1): (TS22, RNA in situ) PMID:18561907; (TS20, RNA in situ) PMID:18561907
- Bex4 (brain expressed X-linked 4): (TS21, RNA in situ) PMID:33100228
- Tctn1 (tectonic family member 1): (TS15, knock-in reporter) PMID:16357211
- Mga (MAX gene associated): (TS20, knock-in reporter) PMID:29066359
- Nr2f2 (nuclear receptor subfamily 2, group F, member 2): (TS22, RNA in situ) PMID:15541767
- Bcl11b (B cell leukemia/lymphoma 11B): (TS20, RNA in situ) PMID:15465497; (TS22, RNA in situ) PMID:15465497
- Tceal8 (transcription elongation factor A (SII)-like 8): (TS21, RNA in situ) PMID:33100228
- Bex2 (brain expressed X-linked 2): (TS21, RNA in situ) PMID:33100228
- Coro1b (coronin, actin binding protein 1B): (TS23, immunohistochemistry) PMID:23562652
- Smarcad1 (SNF2 related chromatin remodeling ATPase with DExD box 1): (TS23, knock-in reporter) PMID:1489724; (TS23, RNA in situ) PMID:1489724; 2 more
- Smn1 (survival motor neuron 1): (TS22, immunohistochemistry) PMID:19642194; (TS22, RNA in situ) PMID:19642194
- Tacc3 (transforming, acidic coiled-coil containing protein 3): (TS26, RNA in situ) PMID:11847113
- Etv5 (ets variant 5): (TS23, RNA in situ) PMID:9285689
- Limk1 (LIM domain kinase 1): (TS20, immunohistochemistry) PMID:21167960
- Rxrb (retinoid X receptor beta): (TS22, RNA in situ) PMID:18561907
- Bex1 (brain expressed X-linked 1): (TS21, RNA in situ) PMID:33100228
- Sgo1 (shugoshin 1): (TS20, knock-in reporter) PMID:28465207; (TS17, knock-in reporter) PMID:28465207; 6 more
- Tmsb10 (thymosin beta 10): (TS20, RNA in situ) PMID:8925915
- Uchl1 (ubiquitin carboxy-terminal hydrolase L1): (TS17, immunohistochemistry) PMID:14562616
- Ywhae (tyrosine 3-monooxygenase/tryptophan 5-monooxygenase activation protein, epsilon polypeptide): (TS20, RNA in situ) PMID:7750640
- Tceal3 (transcription elongation factor A (SII)-like 3): (TS21, RNA in situ) PMID:33100228
- Smad2 (SMAD family member 2): (TS23, RNA in situ) PMID:9566949
- Bex3 (brain expressed X-linked 3): (TS21, RNA in situ) PMID:33100228
- Kcne3 (potassium voltage-gated channel, Isk-related subfamily, gene 3): (TS21, RNA in situ) PMID:31754927
- Sox2 (SRY (sex determining region Y)-box 2): (TS20, immunohistochemistry) PMID:18282814; (TS15, immunohistochemistry) PMID:35830795
- Epha7 (Eph receptor A7): (TS21, RNA in situ) PMID:8541219; (TS20, RNA in situ) PMID:8541219
- Larp1 (La ribonucleoprotein 1, translational regulator): (TS22, RNA in situ) PMID:10878606
- Kit (Kit proto-oncogene receptor tyrosine kinase): (TS17, RNA in situ) PMID:1713863
- Rab6a (RAB6A, member RAS oncogene family): (TS25, immunohistochemistry) PMID:39431301
- Ctnna1 (catenin alpha 1): (TS23, immunohistochemistry) PMID:8174789
- Rbp1 (retinol binding protein 1, cellular): (TS22, RNA in situ) PMID:1966045; (TS20, RNA in situ) PMID:1966045
- Cdx2 (caudal type homeobox 2): (TS15, immunohistochemistry) PMID:19100728; (TS15, immunohistochemistry) PMID:35830795; 2 more
- Nme1 (NME/NM23 nucleoside diphosphate kinase 1): (TS22, knock-in reporter) PMID:12848338
- Eftud2 (elongation factor Tu GTP binding domain containing 2): (TS15, RNA in situ) PMID:31276534
- Tmprss2 (transmembrane protease, serine 2): (TS24, RNA in situ) PMID:11169526; (TS20, RNA in situ) PMID:11169526
- Erbb3 (erb-b2 receptor tyrosine kinase 3): (TS21, RNA in situ) PMID:12417529
- Col2a1 (collagen, type II, alpha 1): (TS21, RNA in situ) PMID:8405667
- Rarb (retinoic acid receptor, beta): (TS22, RNA in situ) PMID:18561907; (TS20, RNA in situ) PMID:18561907
- Id1 (inhibitor of DNA binding 1, HLH protein): (TS24, RNA in situ) PMID:1361374
- Spink1 (serine peptidase inhibitor, Kazal type 1): (TS15, knock-in reporter) PMID:18386042
- Etl4 (enhancer trap locus 4): (TS23, RNA in situ) PMID:26678520
- Tsc22d1 (TSC22 domain family, member 1): (TS21, RNA in situ) PMID:10473130
- Smad1 (SMAD family member 1): (TS23, RNA in situ) PMID:9566949
- Pald1 (phosphatase domain containing, paladin 1): (TS22, knock-in reporter) PMID:22354871
- Ptch1 (patched 1): (TS14, RNA in situ) PMID:8595881
- Hnf1b (HNF1 homeobox B): (TS15, knock-in reporter) PMID:10518495
- Tle3 (transducin-like enhancer of split 3): (TS20, RNA in situ) PMID:8989517
- Grb7 (growth factor receptor bound protein 7): (TS22, immunohistochemistry) PMID:39343875; (TS22, RNA in situ) PMID:9815134
- Grb14 (growth factor receptor bound protein 14): (TS22, immunohistochemistry) PMID:39343875
- Epcam (epithelial cell adhesion molecule): (TS19, RNA in situ) PMID:22266179; (TS15, RNA in situ) PMID:22266179
- Tgfb1 (transforming growth factor, beta 1): (TS14, RNA in situ) PMID:7485998
- Hes3 (hes family bHLH transcription factor 3): (TS22, RNA in situ) PMID:9152013
- Rbp4 (retinol binding protein 4, plasma): (TS17, immunohistochemistry) PMID:35830795
- Gpa33 (glycoprotein A33 transmembrane): (TS24, immunohistochemistry) PMID:11044613
- Myc (Myc proto-oncogene, bHLH transcription factor): (TS22, RNA in situ) PMID:2911736; (TS22, RNA in situ) PMID:2031852; 1 more
- Csrp2 (cysteine and glycine-rich protein 2): (TS20, RNA in situ) PMID:11748300; (TS21, RNA in situ) PMID:11748300; 1 more
- Epha2 (Eph receptor A2): (TS23, RNA in situ) PMID:7609620
- Dyrk1a (dual-specificity tyrosine phosphorylation regulated kinase 1a): (TS23, immunohistochemistry) PMID:9878567
- Etv1 (ets variant 1): (TS23, RNA in situ) PMID:9285689
- Gata5 (GATA binding protein 5): (TS26, RNA in situ) PMID:9119112; (TS20, RNA in situ) PMID:9119112; 1 more
- Aldh1a3 (aldehyde dehydrogenase family 1, subfamily A3): (TS22, RNA in situ) PMID:18561907
- Pth1r (parathyroid hormone 1 receptor): (TS17, RNA in situ) PMID:7524627
- Pbx1 (pre B cell leukemia homeobox 1): (TS19, immunohistochemistry) PMID:12724421
- Cxcl12 (C-X-C motif chemokine ligand 12): (TS23, immunohistochemistry) PMID:19462459
- Nacc1 (nucleus accumbens associated 1, BEN and BTB (POZ) domain containing): (TS24, immunohistochemistry) PMID:23922682
- Trim71 (tripartite motif-containing 71): (TS17, immunohistochemistry) PMID:20824311
- Tgfbr1 (transforming growth factor, beta receptor I): (TS17, immunohistochemistry) PMID:9879710
- Lgals4 (lectin, galactose binding, soluble 4): (TS21, RNA in situ) PMID:9446608
- Kifbp (kinesin family binding protein): (TS17, RNA in situ) PMID:29192291
- Fkbp3 (FK506 binding protein 3): (TS21, RNA in situ) PMID:15908283
- Foxp4 (forkhead box P4): (TS23, RNA in situ) PMID:12818433; (TS21, RNA in situ) PMID:12818433
- Ptprk (protein tyrosine phosphatase receptor type K): (TS20, RNA in situ) PMID:9510027
- Krit1 (KRIT1, ankyrin repeat containing): (TS17, RNA in situ) PMID:12204286
- Trim24 (tripartite motif-containing 24): (TS22, RNA in situ) PMID:10525195
- Ambp (alpha 1 microglobulin/bikunin precursor): (TS17, immunohistochemistry) PMID:12204273
- Ptpn13 (protein tyrosine phosphatase, non-receptor type 13): (TS26, RNA in situ) PMID:8749712
- Tspan8 (tetraspanin 8): (TS20, RNA in situ) PMID:15556938; (TS22, RNA in situ) PMID:15556938
- Fgfr3 (fibroblast growth factor receptor 3): (TS26, RNA in situ) PMID:9032024
- Col4a1 (collagen, type IV, alpha 1): (TS20, RNA in situ) PMID:8359228
- Wnt5a (WNT family member 5A): (TS15, RNA in situ) PMID:2279700
- 9530018H14Rik (RIKEN cDNA 9530018H14 gene): (TS21, RNA in situ) PMID:26633036
- Tceal9 (transcription elongation factor A like 9): (TS21, RNA in situ) PMID:33100228
- Dag1 (dystroglycan 1): (TS21, RNA in situ) PMID:7790379
- Tgfbr2 (transforming growth factor, beta receptor II): (TS17, immunohistochemistry) PMID:9879710
- Aldh1a1 (aldehyde dehydrogenase family 1, subfamily A1): (TS20, RNA in situ) PMID:18561907
- Lama1 (laminin, alpha 1): (TS24, RNA in situ) PMID:18418846; (TS20, RNA in situ) PMID:18418846
- Nsd2 (nuclear receptor binding SET domain protein 2): (TS17, RNA in situ) PMID:9618163
- Gata4 (GATA binding protein 4): (TS26, RNA in situ) PMID:9119112
- Ptprf (protein tyrosine phosphatase receptor type F): (TS22, RNA in situ) PMID:9784606
- Nedd9 (neural precursor cell expressed, developmentally down-regulated gene 9): (TS17, RNA in situ) PMID:18282814; (TS20, immunohistochemistry) PMID:18282814; 1 more
- Map7 (microtubule-associated protein 7): (TS22, RNA in situ) PMID:9745708
- Ndrg2 (N-myc downstream regulated gene 2): (TS22, immunohistochemistry) PMID:16520977; (TS25, immunohistochemistry) PMID:16520977
- Bicc1 (BicC family RNA binding protein 1): (TS17, immunohistochemistry) PMID:24594709
- Ets1 (Ets proto-oncogene 1, transcription factor): (TS22, RNA in situ) PMID:15541767
- Pknox2 (Pbx/knotted 1 homeobox 2): (TS20, immunohistochemistry) PMID:12412021
- Rxrg (retinoid X receptor gamma): (TS22, RNA in situ) PMID:18561907; (TS20, RNA in situ) PMID:18561907
- Ahr (aryl-hydrocarbon receptor): (TS21, RNA in situ) PMID:8589437
- Rnf4 (ring finger protein 4): (TS23, RNA in situ) PMID:20696907
- Snip1 (Smad nuclear interacting protein 1): (TS22, immunohistochemistry) PMID:11567019
- Plagl2 (pleiomorphic adenoma gene-like 2): (TS17, RNA in situ) PMID:16193498; (TS20, RNA in situ) PMID:16193498; 1 more
- Foxa1 (forkhead box A1): (TS14, RNA in situ) PMID:8187630
- Akr1c19 (aldo-keto reductase family 1, member C19): (TS15, RNA in situ) PMID:21362171
- F3 (coagulation factor III, tissue factor): (TS15, immunohistochemistry) PMID:8686734; (TS22, immunohistochemistry) PMID:8686734
- Shh (sonic hedgehog signaling molecule): (TS21, RNA in situ) PMID:8595881; (TS22, RNA in situ) PMID:10050855; 2 more
- Tceal5 (transcription elongation factor A (SII)-like 5): (TS21, RNA in situ) PMID:33100228
- Etv4 (ets variant 4): (TS23, RNA in situ) PMID:9285689
- Hoxa1 (homeobox A1): (TS14, RNA in situ) PMID:1673098
- Nr4a2 (nuclear receptor subfamily 4, group A, member 2): (TS20, immunohistochemistry) PMID:18282814
- Lgals6 (lectin, galactose binding, soluble 6): (TS21, RNA in situ) PMID:9446608
- Rfx6 (regulatory factor X, 6): (TS17, RNA in situ) PMID:20040487; (TS14, RNA in situ) PMID:20040487
- Tec (tec protein tyrosine kinase): (TS19, RNA in situ) PMID:9419413; (TS17, RNA in situ) PMID:9419413; 2 more
- Hnf4a (hepatic nuclear factor 4, alpha): (TS19, immunohistochemistry) PMID:16618389
- Cxcl2 (C-X-C motif chemokine ligand 2): (TS21, immunohistochemistry) PMID:11444905
- Rarg (retinoic acid receptor, gamma): (TS20, RNA in situ) PMID:18561907; (TS22, RNA in situ) PMID:18561907
- Serpina5 (serine (or cysteine) peptidase inhibitor, clade A, member 5): (TS22, RNA in situ) PMID:20229239
- Lamb1 (laminin B1): (TS20, RNA in situ) PMID:18418846; (TS22, RNA in situ) PMID:18418846
- Foxa2 (forkhead box A2): (TS14, RNA in situ) PMID:8187630; (TS17, RNA in situ) PMID:9415428
- Igsf8 (immunoglobulin superfamily, member 8): (TS17, RNA in situ) PMID:12595239; (TS15, RNA in situ) PMID:12595239; 1 more

Identifier: EMAPA:32928
Parent terms: is a alimentary system epithelium; part of gut
Child terms with annotated genes: foregut-midgut junction epithelium (489); hindgut diverticulum epithelium (3); midgut epithelium (81); hindgut epithelium (76); intestine epithelium (410); foregut epithelium (654)
